Transcription factor: GTF2IRD1 (GTF2I repeat domain containing 1)
Species: Homo sapiens
Database: ChEA3 tissue library, ovary
Content: genes co-expressed with the factor in samples of this tissue

Co-expressed genes (300):
NFIX, GUSB, HOMER2P2, RP11-54D18.4, RASA4DP, RP11-397G5.2, RPL7AP23, PDX1, PCNAP3, BMP4, THRA, CD5, RP11-419C19.1, OR7E109P, KRTAP5-3, POM121L3P, LRFN2, AC008522.1, PASK, HNRNPUL2-BSCL2, OR6B3, OR11G2, GAPDHP49, PRSS29P, RP11-548K12.1,
TGIF2LY, IBA57, PCDHB4, OR51B8P, UQCRC1, OR11N1P, HSPBAP1, TMEM185AP1, GALR1, ANKMY1, FAM193A, DIPK1C, UCKL1, C4orf17, CTB-20D2.1, RP11-347H15.5, FAM174B, TBC1D13, C19orf84, KRT17P6, RP11-159H10.4, RP11-113D19.9, DRC8, RP11-989E6.1, RP3-406C18.1,
RASSF10, MRPL40, CHERP, MS4A4E, DHX30, RBM38, DOK7, CASKIN2, AKAP1, GTF2IP13, C2CD2L, EPHB4, ANKRD16, IFT140, RP11-6F2.3, FAM25EP, ABCC10, CASTOR2, ZNF646, UBQLN4P1, ODAD3, WIZ, KRT18P15, MUC21, PITPNM3,
RP11-274B21.2, IDUA, NRBF2P2, GSC, EFL1P2, MEX3A, RP11-114M5.1, MEGF6, TPTE2P2, NEDD9, OR13D2P, PKN1, SPTBN2, ARHGEF28, HSP90AB6P, GRM4, GLIS2, RAB3C, PLCD1, GATD1, CXXC5, CDC42EP4, NDUFAF3, PAX8, AC079112.1,
RPSAP21, IGSF8, GRIK5, ZBTB46, CPHL1P, TNIP3, RP11-1023L17.2, PLXNB1, WDR86, NPAS3, HOATZ, CD177, CLDN3, BTBD9, BRD4, CECR2, EFEMP2, RAD9A, MARK2, SLC27A1, KRT17P1, TCEA2, TPCN2, RP11-38O14.5, IL3,
KRABD3, RTEL1-TNFRSF6B, AC005477.1, RP11-548B3.3, DPRXP4, TMEM39B, PIGL, POM121L8P, SPATA25, LAMA5, VASN, ASPNAT, DOC2GP, CFL1P5, PCGF3, DUSP7, ZNRF3, CTD-3145H4.1, NOTCH3, TNK2, CACFD1, ZSWIM4, RP11-345P4.6, CASTOR3P, AC016582.2,
MN1, FGFRL1, CARD14, EXOC3L4, OBSCN, IFIT6P, PHF8, ULK1, ERF, RP11-618N24.1, CRTC1, ARVCF, NCAPGP1, ODAD4, FZD10, RP11-790I12.6, ARHGEF17, METTL3, ARL6IP1P2, RPL32P35, TAAR3P, HLFP1, PLA2G4B, RP11-618I10.4, SIGLEC30P,
RP11-571M6.15, LLGL2, AC019178.2, OR2T11, FRG2LP, STAG3L3, RP11-472I20.6, GRHL3, ATP13A1, MAPK6P2, CTC1, IRF2BPL, LRRN2, HDAC4, LRRTM1, SETP6, HCFC1, GPR146, DTX2, GPER1, AC013429.5, UGT1A12P, VAMP1, ADAM3A, AC009967.3,
CEP170B, BICRA, ISM1, RCBTB2, MOB2, MRPL57P8, LRRC46, KRT8P34, RPTOR, PLXND1, TSC2, CKMT2, GPR52, RPL17P17, TUBB8P6, TPT1P5, CTA-246H3.8, RP11-325E5.4, FAM90A11, PTPRU, CICP14, RP11-545G3.2, SNX21, RP11-151H2.3, NUCLEOLINP1,
ZBTB12, FGGY, ITIH5, LRP4, RP11-35N6.6, GRAMD4P8, SLC25A29, ZBTB45P1, RP11-697H10.1, CTNS, RP11-680L20.1, MTND5P2, UGT1A7, AC018463.4, TBC1D16, LIMS2, PHB1P7, LLGL1, COMP, AKAP8L, RBBP8NL, CACNA2D2, DCAKD, SLC30A2, ADM2,
VANGL2, COL6A1, VPS26B, RAI1, NCOR2, ZNF687, RP11-195E2.1, OR6J1, RP11-476C8.2, GGT6, SOX13, SDK2, LRPAP1, JMJD4, ANO9, ADAMTSL2, JUP, AHDC1, TMUB2, BOLL, LRRC75B, COL6A2, RPL23AP35, AC127070.1, RPL7P35,
ZNF335, CIROZ, ZNF853, RP11-730G20.2, INO80B, TJP3, FOXI2, FBN3, RP11-429A20.2, SMYD1, BCORL1, SYCE1, GJB7, EIF5AP4, PACS2, ITGB4, PPP1R1AP1, DMWD, SOX18, ABHD11, ZNF512B, ZNF583, SLC12A7, ZFAND3, SNAPC4
